# dorsal/ventral axis specification, ovarian follicular epithelium

Organism: Drosophila melanogaster
Source: Gene Ontology annotations
Aspect: biological process
Evidence codes: IGI genetic interaction; IMP mutant phenotype; TAS traceable author statement

Polarization of the ovarian follicle cells along the dorsal/ventral axis. An example of this process is found in Drosophila melanogaster.

Genes annotated directly (13):
- Cbl (Cbl proto-oncogene): involved in, IMP PMID:11051547
- csw (corkscrew): involved in, IMP PMID:8948575
- Dp (DP transcription factor): involved in, IMP PMID:10887081
- grk (gurken): involved in, TAS PMID:10449356
- lig (lingerer): involved in, IGI with orb PMID:24069162
- loco (locomotion defects): involved in, IMP PMID:11731228
- orb (oo18 RNA-binding protein): involved in, IGI with rin PMID:24069162; IMP PMID:24069162
- Parp1 (Poly-(ADP-ribose) polymerase 1): involved in, IGI with orb PMID:24069162
- Raf (Raf oncogene): involved in, IMP PMID:7926754
- rin (rasputin): involved in, IGI with orb PMID:24069162; IMP PMID:24069162
- Shc (SHC-adaptor protein): involved in, IMP PMID:10882065
- sqd (squid): involved in, IMP PMID:7684991
- sty (sprouty): involved in, IMP PMID:10226010

Further genes annotated to more specific terms (2):
- spoon (spoonbill)
- Egfr (Epidermal growth factor receptor)

Identifier: GO:0008069
Synonyms: dorsal-ventral axis specification, ovarian follicular epithelium; dorsal/ventral axis determination, ovarian follicular epithelium; dorsoventral axis specification, ovarian follicular epithelium
Parent terms: is a developmental process involved in reproduction; is a dorsal/ventral axis specification; is a establishment or maintenance of polarity of follicular epithelium; part of follicle cell of egg chamber development
Child terms with annotated genes: maternal determination of dorsal/ventral axis, ovarian follicular epithelium, germ-line encoded (2); maternal determination of dorsal/ventral axis, ovarian follicular epithelium, soma encoded (1)
